Organism: Homo sapiens
Source: ChEA3 tissue library, prostate
Content: genes co-expressed with the factor in samples of this tissue

Co-expressed genes (300):
CCDC71, IFRD2, PREB, MRPL38, RRP9, TMEM115, CCT7, MON1A, DDX49, GPS1, STK25, POMGNT2, RACK1, QARS, UBL4A, ARMC6, USP39, PTGES2, TUBB4B, MRPS2, PRMT5, SNRPA, SGTA, CCDC51, ACTR1B,
SMARCB1, THEM6, B4GALT3, TMEM177, NCKIPSD, AAMP, AHCY, TRAP1, HYAL2, FBXW9, BCS1L, PSMD3, SLC35A4, FASTKD4, ARF1, NHP2, ZMYND19, TRIM28, EIPR1, ADRM1, POLD2, CYC1, IMPDH2, MRPS18A, RPL29,
RPUSD1, TPRA1, CLPP, SLC25A38, BAP1, MRPS26, MRPL4, YIF1A, UQCRC1, ERAL1, MCRS1, MRPL24, ATRAID, MRPL28, COASY, SLC25A39, SLC10A3, UBL7, EMD, GSS, TMEM129, PSMC4, BYSL, FARSA, SENP3,
TOR2A, USP19, NT5DC2, PPP5C, SNAPC2, LMAN2, METTL26, IDH3G, SMYD5, MTA2, DDX41, APEX2, ARPC4, KCTD5, SLC5A6, SNRPC, NELFCD, PSMD8, SMARCD2, SIGMAR1, FBL, FAU, CDPF1, ADISSP, NT5C3B,
NDUFA8, MYBBP1A, FPGS, TMEM250, MIF, WDR5, WDR46, SNRPB, RUVBL2, AP2M1, POLR2I, MRPS34, HSPBP1, NAA10, SLC41A3, PYCR2, KLHDC3, PUF60, MRPL12, TEX264, SARS2, CCT3, RPS5, YJU2, SPR,
PAXX, RIC8A, TADA3, C6orf136, FASTK, AAR2, ARF5, LMAN2L, PQBP1, SHISA5, IDH3B, GTF3C2, BTF3, ABCB6, PKP3, HAUS7, PHF5A, SMPD4, EXOSC5, NR2F6, GNB2, PSMB4, PPP2R1A, CSNK2B, IMPDH1,
DOLPP1, RABGGTA, PMPCA, PES1, PIGU, DDX28, ELAC2, PSMD13, NDUFB11, THOP1, BABAM1, COPE, XAB2, COQ9, U2AF2, TUSC2, MZT2B, IMMT, UCK1, PRPF19, SF3B5, ELP6, SNU13, POLR2H, PTPA,
TRAIP, NDUFV1, PYCR1, COX8A, DNAAF5, MKS1, EIF3D, TOMM34, GTF3C5, ABHD14A, GRK6, POP7, MDH2, CD320, CLUH, IRAK1, EIF4H, DCTD, RPL8, SLC25A1, RAD23A, RPL19, RBM10, MRPL10, KIF22,
KATNB1, RNPEP, CIAO2B, TAF6, MRPL18, TRIR, RPS15, RPL35, TEX261, BCAP31, INTS5, PGAP2, HNRNPL, SLC39A3, RNF167, ZSWIM3, CDK4, CUTA, MRPL2, ABCF3, TWF2, TUBG1, RPL18A, TMEM147, TEDC2,
ABT1, FLYWCH2, SLC27A4, RELL2, HPS6, HDHD5, FKBP8, SSNA1, CHCHD2, ACTR5, NOC2L, WDR54, EEFSEC, RAB5C, VPS25, TIMM17B, DDX56, PSMB5, HYAL3, HAX1, ALYREF, MEPCE, JAGN1, B4GALT2, PRMT1,
RPP25L, ZNF408, ZNF511, SF3B4, NAXE, GIT1, HDAC3, RPS14, UBAC1, APEX1, MTCH1, NDUFS3, ARHGDIA, DPM2, SLC25A11, PPP4C, PARL, REXO4, R3HCC1, FLAD1, KARS1, ZNF581, KRTCAP3, EIF3I, RUVBL1,
LSM2, RFXANK, SAMD1, STOML2, BSG, MRPL55, DPP3, NCBP2AS2, TALDO1, UBE2M, MRPS18B, ZNF784, PRDX2, EIF3B, CAPNS1, CYB561D2, DGCR6L, YDJC, POLR2G, STIP1, CCM2, LAMTOR1, GOT2, ZDHHC12, SUCLG1

Transcription factor: THAP4 (THAP domain containing 4)
